Ptp4a3
Mus musculus, miEAA, miRTarBase mature

microRNAs (13):
- mmu-miR-101a-3p
- mmu-miR-101b-3p
- mmu-miR-139-5p
- mmu-miR-144-3p
- mmu-miR-298-5p
- mmu-miR-3079-3p
- mmu-miR-3105-5p
- mmu-miR-3966
- mmu-miR-3969
- mmu-miR-490-5p
- mmu-miR-5046
- mmu-miR-532-3p
- mmu-miR-669h-5p
